Organism: Homo sapiens
Source: Human Phenotype Ontology gene annotations

Genes with this phenotype in their diseases (14):
- AAGAB (alpha and gamma adaptin binding protein): Punctate palmoplantar keratoderma type 1 (ORPHA:79501, very rare)
- APC (APC regulator of Wnt signaling pathway): Familial adenomatous polyposis (ORPHA:733, very rare)
- CHMP2B (charged multivesicular body protein 2B): Progressive non-fluent aphasia (ORPHA:100070)
- COL14A1 (collagen type XIV alpha 1 chain): Punctate palmoplantar keratoderma type 1 (ORPHA:79501, very rare)
- FLI1 (Fli-1 proto-oncogene, ETS transcription factor): Peripheral primitive neuroectodermal tumor (ORPHA:370348, occasional)
- GRN (granulin precursor): Progressive non-fluent aphasia (ORPHA:100070)
- MAPT (microtubule associated protein tau): Progressive non-fluent aphasia (ORPHA:100070)
- NF1 (neurofibromin 1): 17q11 microdeletion syndrome (ORPHA:97685, occasional)
- POLD1 (DNA polymerase delta 1, catalytic subunit): Polymerase proofreading-related polyposis (ORPHA:447877, occasional)
- POLE (DNA polymerase epsilon, catalytic subunit): Polymerase proofreading-related polyposis (ORPHA:447877, occasional)
- PSEN1 (presenilin 1): Progressive non-fluent aphasia (ORPHA:100070)
- TMEM106B (transmembrane protein 106B): Progressive non-fluent aphasia (ORPHA:100070)
- TREM2 (triggering receptor expressed on myeloid cells 2): Progressive non-fluent aphasia (ORPHA:100070)
- VCP (valosin containing protein): Progressive non-fluent aphasia (ORPHA:100070)

Further genes annotated to more specific terms (2):
- RB1 (RB transcriptional corepressor 1)
- ZFTA (zinc finger translocation associated)

Phenotype: Brain neoplasm
A benign or malignant neoplasm that arises from or metastasizes to the brain.
Identifier: HP:0030692
Synonyms: Brain tumor; Brain tumour
Parent terms: is a Abnormal brain morphology; is a Neoplasm of the central nervous system
Child terms with annotated genes: Supratentorial neoplasm (2)
